# PMC6547541-13059 2019 1713 MOESM2 ESM.xlsx-Eig DN-Unnamed 61

Organism: Homo sapiens
Source: Enrichr library Rummagene signatures
Set type: gene sets mined from supplementary tables of open-access papers
Resource: https://rummagene.com/

Labelled down (37):
TMEM102 PSMB10 TJP1 RBPJ SMPDL3B UBD TK1 TARBP2 TCIRG1 PROX1 ZFHX3 OTX1 TPD52L1 RTN4R SMAD1 SIPA1 TNFRSF10B ZBTB16 RIPK3 SMAD6 ZNF704 TLR3 SGK1 SH2D4A RAF1
ZBTB7B TNFRSF10D TNFRSF10C PPRC1 PRR15 TNFRSF10A VTN SECTM1 RELB TSKU UBE2U TRPM4

Study: PMC6547541
